# Primary visual area, layer 1

Organism: Mus musculus
Source: Enrichr library Allen Brain Atlas
Set type: genes expressed above or below the brain average in a brain structure
Resource: http://www.brain-map.org/

Up-regulated or higher (301):
Abcb6, Abl1, Acap1, Acp3, Acsm3, Adam20, Adpgk, Adrb1, Agmat, Agxt, Akt2, Amotl2, Ang, Ano7, Arhgap17, Arhgap9, Asf1a, Asgr2, Atg4c, Atoh8, B9d2, Baz1a, Bcor, Bet1l, Blvrb,
Boll, Borcs5, C11ORF54, C14ORF79, C17ORF50, C17ORF53, C19ORF40, C2cd3, C3ar1, C3ORF70, Ca5a, Cacng3, Calhm6, Camp, Cav2, Cblb, Ccn1, Cd207, Cd300e, Cd3g, Cd40, Cd7, Cdk6, Cenph, Chac2,
Chchd5, Cip2a, Ckmt2, Cldn23, CLEC18B, Clec4f, Crybb1, Ctu1, Cuedc1, Cwf19l1, CXORF56, Cyp26b1, Cyp39a1, Dact2, Dapk2, Dclk1, Dctn6, Dctpp1, Ddx19a, Def6, Dennd1c, Dhh, Dnajb13, Dnase1l1, Dsn1,
Dusp14, Dusp6, Efcab6, Egln1, Egr2, Egr3, Ehhadh, Eif4ebp1, Enc1, Epha4, Eps8l3, Fadd, Fbxo16, Fbxo46, Fibin, Fiz1, Fosb, Frmd6, Galnt7, Gdf7, Gins2, Gipc1, Glcci1, Gna14, Gpa33,
Gpam, Gpr132, Gpr87, Gprasp3, Grhpr, Gsc2, Gsto2, Haus7, Hdac7, Hdx, Heatr3, Heatr5a, Hoxa6, Hoxb3, Hoxc12, Hoxd12, Hpgds, Icam2, Igfbp6, Igfn1, Igsf9, Il13, Il17ra, Il1r2, Irs2,
Itga4, Jsrp1, Kctd16, Kif27, Klf5, Klhdc1, Knl1, Lat, Ldaf1, Lin7a, Lipc, Lipg, Lmtk2, Lrrc56, Lrrk1, Ltb, Ltk, Lum, Lzic, Mad2l2, Mageh1, Man1a2, Map4k1, Gck, Mapk4,
Mat2b, Mcl1, Mertk, Mpz, Mrpl55, Mrps18c, Mrps24, Mtx1, Nmi, Ncapg, Ndufaf3, Necap2, Nectin3, Neil3, Nemp1, Nfatc4, Nlk, Nlrp2, Nmd3, Nmrk2, Noc4l, Nop2, Npbwr1, Npnt, Nr4a1,
Tec, Nr4a3, Nrn1l, Nrtn, Oip5, Oplah, Opn1sw, Or1b1, Or6a2, Ovch2, Pak5, Pak6, Pcdhb4, Pcsk1, Pde8b, Pdk1, Pdzrn3, Per2, Pigh, Pim3, Pitx3, Pla2g2e, Pla2g4b, Plekha4, Plekho2, Ppfibp2,
Prag1, Prex1, Prnd, Prrg3, Psmg3, Ptgs2, Ptk2, Rab17, Rab6a, Rars2, Rbm22, Rem2, Rfc5, Rgmb, Rgs14, Rhcg, Rilpl2, Rnaseh1, Rorb, Rpa3, Rpp25, Rragd, Rtp4, Satb2, Scamp4,
Sdf2l1, Sdr42e1, Sema3g, Septin8, Sertad1, Sesn2, Sh3bp2, Sinhcaf, Slamf6, Slc14a2, Slc19a3, Slc27a5, Slc46a2, Slc46a3, Slc4a11, Slc6a16, Slc6a18, Slc9a5, Slc9a9, Smox, Sox18, Sox9, Spatc1, Spint1, Spred1,
Stard3, Stard8, Taar2, Tacc3, Tbc1d30, Tdg, Tes, Tg, Tgfbr1, Tgm4, Thbs4, Timm17b, Tmem17, Tmem198, Tmem217, Tmem45b, Tmod4, Tnfrsf13b, Tnnc1, Tnrc18, Toe1, Tomm40, Tram1l1, Trib1, Trim28,
Tyrp1, Ubtd2, Unc13c, Upp1, Urb1, Usp44, Usp51, Utp25, Wdr62, Wnt10a, Wnt9a, Xrcc4, Zbed3, Zbtb16, Zbtb45, Zc3h10, Zdhhc16, Zdhhc8, Zfp37, Zfp451, ZNF282, ZNF334, ZNF416, ZNF606, Zscan5b

Down-regulated or lower (300):
Aamp, Abca2, Abcd3, Abhd3, Ache, Acsl6, Actr1a, Adcyap1r1, Ahcyl2, Akt1, Aldh1l1, Aldh5a1, Alms1, Anapc2, Apoe, Arl2, Arl6ip1, Dok1, Atp13a5, Atp1a2, Atp1a4, Atp1b3, Atp2a2, Atp5f1a, Atp5mc3,
Atp5pb, Atp8b2, Atrx, Aurkaip1, Bcan, Bcat1, Begain, Bex3, Bicra, Brd8, Brms1l, Bsg, Bzw1, C15ORF41, C19ORF66, C20ORF194, C20ORF27, Ca2, Canx, Caprin1, Ccdc6, Ccna2, Cd99l2, Chd6, Chga,
Ciz1, Cldn11, Cmtm5, Cntfr, Cntn2, Col11a1, Col16a1, Cr1l, Crat, Crtc3, Cryab, Csf1, Csf1r, CTSV, Daam1, Daam2, Dbi, Dbndd2, Dctn2, Ddr1, Dennd1b, Dennd5a, Dgat1, Disp2, Dnajc15,
Dnajc18, Dpysl3, E2f1, Ech1, Ecsit, Eef2, Eif3a, Elp3, Ephb1, Espl1, Ethe1, Etnk1, Evi2a, Exosc5, Fa2h, Fads1, Fah, Fastk, Fau, Fdps, Fkbp3, Fnbp1, Frmd4b, Fzd8, Gabarap,
Galns, Gan, Gfra1, Ggn, Ghitm, Gjb2, Gjc3, Gnl3l, Got2, Gpr137, Gpr37l1, Gprc5b, Gsto1, Gtf2i, Gtf2ird1, Gtf3c1, Gtf3c6, Gusb, Habp4, Hadha, Haghl, Hdac11, Hdac3, Hdac5, Hdgf,
Higd1b, Hpf1, Hs6st2, Hsdl1, Hspa4l, Htr2c, Igdcc4, Ints1, Ip6k2, Isyna1, Itpk1, Jkamp, Jun, Kazn, Kbtbd11, Kcnn3, Kctd9, Kidins220, Klc1, Klhl36, Klhl7, Ldhd, Limk2, Lrp11, Lrrc49,
Lypd3, Lyrm4, Magee1, Map3k4, Mbnl2, Mecp2, METTL2A, Mmachc, Mobp, Mog, Mospd3, Mpnd, Mpzl1, Mrps15, Mrps22, Mrps5, mt-Nd3, Mag, Mtss2, Myh4, Myl6, Naca, Nat8l, Nbas, Ncam1,
Ncs1, Nde1, Ndrg1, Ndrg2, Ndufa6, Ndufb10, Ndufb8, Ndufs1, Ndufs3, Ndufv2, Nfasc, Nfatc3, Ngdn, Nicn1, Noc3l, Npc1, Npr2, Nr1d2, Nrsn2, Ntf5, Olig1, Pacs2, Paip2, Papss1, Pcmtd1,
Pcyt2, Pde3a, Pgm1, Phax, Phc3, Phf12, Phgdh, Phlda1, Pias2, Picalm, Pik3c2b, Pik3r3, Pip4p1, Plekhh1, Pnpla6, Ppcdc, Ppp2r1a, Prkn, Prune2, Psma7, Puf60, Qdpr, Qki, Rab13, Rasgrf1,
Rassf2, Rbm4, Reps1, Rfx7, Rhobtb3, Rhog, Rit1, Rnf13, Snurf, Rpl23, Rpl24, Rpl4, Rpsa, Rusc1, Sar1b, Sars1, Sat1, Sbno2, Scand1, Sdha, Sema6a, Sema6d, Septin4, SERPINB1, Sez6l2,
Sf3a1, Sfpq, Sfrp2, Slc12a3, Slc1a1, Slc25a17, Slc25a5, Slc38a1, Slc6a9, Slc8a3, Slco3a1, Sms, Snrpn, Spock2, Srgap2, St7, St8sia1, Stx16, Tars2, Tatdn2, Tbc1d9b, Tcta, Tgds, Timcc, Timp2,
Tkt, Tmem163, Tmem63a, Tmem94, Tnfrsf21, Tnrc6a, Top1mt, Tppp3, Tradd, Trpm2, Tslp, Tspyl4, Ube3a, Ubr4, Usp54, Utp6, Vcp, Vdac1, Vegfb, Vps35, Wdfy3, Wnt8a, Wscd1, Zfp276, Zfp385a
